CARMIL1 (Homo sapiens): relations recorded in MSigDB transcription factor motif sets

CARMIL1 has its expression controlled by CEBPD; MEF2A; STAT4; STAT5A; TCF3; VSX1; ZNF384.